release of matrix enzymes from mitochondria (GO:0032976)
Homo sapiens, miEAA, GO Annotations indirect mature

microRNAs (15):
hsa-miR-7-5p, hsa-miR-122-5p, hsa-miR-34a-5p, hsa-miR-365a-3p, hsa-miR-181a-5p, hsa-miR-148a-3p, hsa-miR-148b-3p, hsa-miR-1-3p, hsa-miR-15b-5p, hsa-miR-214-3p, hsa-miR-30a-5p, hsa-miR-504-5p, hsa-miR-766-3p, hsa-miR-128-3p, hsa-miR-298
